Disease: obesity (part 1 of 2)
Species: Homo sapiens
Database: Rat Genome Database disease ontology annotations
Description: An overnutrition that is characterized by excess body fat, traditionally defined as an elevated ratio of weight to height (specifically 30 kilograms per meter squared), has material basis in a multifactorial etiology related to excess nutrition intake, decreased caloric utilization, and genetic susceptibility, and possibly medications and certain disorders of metabolism, endocrine function, and mental illness.
Identifier: DOID:9970
Synonyms: obesity disorder
Parent terms: is a overnutrition; is a Overweight
Child terms with annotated genes: Borjeson-Forssman-Lehmann syndrome (1); early-onset obesity, adrenal insufficiency, and red hair (1); MEHMO syndrome (1); Wilson-Turner syndrome (2); Clark-Baraitser syndrome (2); Cohen syndrome (2); proprotein convertase 1/3 deficiency (1); morbid obesity (35); Prader-Willi syndrome (15); DEVELOPMENTAL DELAY, INTELLECTUAL DISABILITY, OBESITY, AND DYSMORPHIC FEATURES (2); Pediatric Obesity (13); CHOPS Syndrome (1); MORM Syndrome (1); Abdominal Obesity (26); SPASTIC PARAPLEGIA, INTELLECTUAL DISABILITY, NYSTAGMUS, AND OBESITY (3); Obesity, Hyperphagia, and Developmental Delay (1); Retinal Dystrophy and Obesity (1)
Evidence codes: EXP inferred from experiment; HEP high-throughput expression pattern; IAGP association of genotype and phenotype; IDA direct assay; IEA electronic annotation; IEP expression pattern; IMP mutant phenotype; IPI physical interaction; ISO sequence orthology; ISS sequence or structural similarity; TAS traceable author statement

Genes annotated directly (755):
- MYO1E: IAGP from ClinVar PMID:28492532
- IKBKB: ISO PMID:15685173
- PRKCH: EXP from CTD PMID:23563609
- ATP4B: treatment, ISO PMID:25822172
- CCL2: EXP from CTD PMID:29035695; IEP PMID:17803693; ISO PMID:18469848
- TNFRSF1B: EXP from CTD PMID:11782876
- CERS1: ISO PMID:30605666
- AHR: EXP from CTD PMID:27020609
- SFTPB (surfactant protein B): ISO PMID:15136884
- CPT1A: ISO PMID:16751799 | treatment, ISO PMID:33310031
- UNG (uracil DNA glycosylase): IAGP from ClinVar PMID:17029639
- DNM1: IAGP from ClinVar PMID:25741868
- MAPK3: IEP PMID:20074784
- NR1H4: disease progression, ISO PMID:25612518
- POMC (proopiomelanocortin): EXP from CTD PMID:16289378; IAGP from ClinVar; IAGP from OMIM; 10 more
- PRDM16: IAGP from ClinVar PMID:24033266; IAGP from ClinVar PMID:25741868
- SLC10A1: disease progression, ISO PMID:25612518
- ATL1: IAGP from ClinVar PMID:21336785
- KMT2D: IAGP from ClinVar; IAGP from ClinVar PMID:25741868
- RSPO1: ISO PMID:30649980
- PTPRF: IEP PMID:7769120; IEP PMID:9218523; ISO PMID:7666792
- CAV2: ISO PMID:22492718
- APOA5: IPI PMID:25606423; IEA from GAD PMID:15118671
- NSD1: IAGP from ClinVar PMID:15942875; IAGP from ClinVar PMID:25741868
- TAOK1: IAGP from ClinVar PMID:25741868
- CDKN1B: ISO PMID:23357529
- HFE: IAGP PMID:10705106
- AKR1C1: IEP PMID:15494612
- COMT: susceptibility, IAGP PMID:17497175
- CHD2: IAGP from ClinVar PMID:25384982
- PRKCB: ISO PMID:17180352
- ATP7A: IAGP from ClinVar PMID:25741868
- TLR2: ISO PMID:18787058
- PRKCD: ISO PMID:11478406
- CPS1: ISO PMID:15481768
- SERPINA1: IAGP from ClinVar PMID:10194472
- ZFHX3: EXP from CTD PMID:29273807; IAGP from ClinVar PMID:25741868
- PNLIP: susceptibility, ISO PMID:15883013
- LRRC7: IAGP from ClinVar PMID:25741868
- RAB21: EXP from CTD PMID:29273807
- VDR: IEA from GAD PMID:15118671
- NOTCH1 (notch receptor 1): IAGP from ClinVar PMID:15472075
- SLC16A7: EXP from CTD PMID:20882379
- APOE: EXP from CTD PMID:20975297; IEP PMID:9002300; IEA from GAD PMID:15118671; 1 more
- SDC1: ISO PMID:11522680; ISO PMID:15189116
- PLCG2: IAGP from ClinVar PMID:25741868
- CTNNB1: IAGP from ClinVar PMID:23033978
- CXCR4: ISO PMID:25016030
- ITIH4: ISO PMID:22134356
- MKKS: IAGP PMID:10973251; IAGP PMID:15483080; ISS from MouseDO
- COL3A1: ISO PMID:28746409
- ADRA2A: IEA from GAD PMID:15118671
- JAK2: IEP PMID:14630696; ISO PMID:23397595
- GOT2: ISO PMID:23743348
- ALOX5AP: IEP PMID:19596146; ISO PMID:17379835
- DNMT3A: IAGP from ClinVar PMID:25741868
- TCF4 (transcription factor 4): IAGP from ClinVar PMID:25741868
- UCN: treatment, ISO PMID:17932219
- GIPR: IAGP PMID:19254363; IEP PMID:17395281; ISO PMID:17971513 | susceptibility, ISO PMID:12068290
- NOX4: treatment, ISO PMID:30298849
- APOC2: IEP PMID:9002300
- OTC: ISO PMID:1330956
- KCNA1: IAGP from ClinVar; IAGP from ClinVar PMID:28492532
- DPF2: IAGP from ClinVar PMID:25741868
- CYP2E1: EXP from CTD PMID:23954404; ISO PMID:17049493
- SIRT6: ISO PMID:24135502
- AP1G1: IAGP from ClinVar PMID:25741868
- NHLH2: EXP from CTD PMID:20808804
- IFT57: IAGP from ClinVar PMID:25741868
- CEBPA: EXP from CTD PMID:28242765; IAGP from ClinVar PMID:14726504
- HTR2A: EXP from CTD PMID:17097612; IAGP PMID:23900445 | susceptibility, IAGP PMID:16328014
- ESR1: EXP from CTD PMID:20667977; ISO PMID:11095962; ISO PMID:22230815
- CACNA1E (calcium voltage-gated channel subunit alpha1 E): IAGP from ClinVar PMID:30343943
- TCF20: IAGP from ClinVar PMID:25741868
- AKT1: EXP from CTD PMID:23954404; ISO PMID:19293429
- MIR223: IEP PMID:31118273
- AMH: IEP PMID:17109858
- KDM5C: IAGP from ClinVar PMID:28492532
- OTX2: IAGP from ClinVar PMID:25741868
- SLC22A1: EXP from CTD PMID:20956498
- FOS: EXP from CTD PMID:27071101
- ACACB: EXP from CTD PMID:20882379 | treatment, ISO PMID:33310031
- HSD11B1: EXP from CTD PMID:17628001; IEP PMID:16914598; IEA from GAD PMID:15118671
- TH: resistance, IAGP PMID:16251897
- FABP1: ISO PMID:17058218
- LIPG: IEP PMID:16772345
- EHD1: ISO PMID:21365757
- CNTF: IAGP PMID:12404108
- LDLR: EXP from CTD PMID:25554529; IEA from GAD PMID:15118671
- AR: IEA from GAD PMID:15118671; ISS from MouseDO | susceptibility, IAGP PMID:12532157; IAGP PMID:18805913
- NRF1: treatment, ISO PMID:33310031
- ICAM1 (intercellular adhesion molecule 1): EXP from CTD PMID:11782876; IEP PMID:20004360; ISO PMID:20973827
- DYNC1H1: IAGP from ClinVar; IAGP from ClinVar PMID:25741868; IAGP from ClinVar PMID:28492532
- RXRA: susceptibility, ISO PMID:15936932
- GSTT1: ISO PMID:31063713
- SORBS1: IAGP PMID:11532984
- COL4A1: IAGP from ClinVar PMID:25741868; ISO PMID:28746409
- GAS7: EXP from CTD PMID:19270708
- NDUFB6: ISO PMID:20559011
- SAMD9L: IAGP from ClinVar PMID:28492532
- PLA2G6: IAGP from ClinVar PMID:18414213
- AGT: IAGP PMID:16713443 | susceptibility, IAGP PMID:16514903
- PGR: IAGP PMID:14557830
- BRD2: ISO PMID:19883376
- FANCG (FA complementation group G): IAGP from ClinVar PMID:25741868
- MSH2: IAGP from ClinVar PMID:25741868
- SLC6A3: susceptibility, IAGP PMID:12490667
- PIK3CD: IAGP from ClinVar PMID:28492532
- ARID1B: IAGP from ClinVar; IAGP from ClinVar PMID:17576681
- NEGR1 (neuronal growth regulator 1): EXP from CTD PMID:19079261
- NAMPT: EXP from CTD PMID:23834033; IEP PMID:17618961
- CYP1B1: EXP from CTD PMID:27036855
- SCN2A: IAGP from ClinVar PMID:25741868
- CCL4 (C-C motif chemokine ligand 4): ISO PMID:21862610
- FADS1: ISO PMID:8446010
- ESR2: ISO PMID:22230815
- DIP2C: IAGP from ClinVar PMID:25741868
- PYCR1: IAGP from ClinVar PMID:25741868
- SIN3A: IAGP from ClinVar PMID:28492532
- GPX1: EXP from CTD PMID:15184668 | treatment, ISO PMID:30298849
- APOC3: IEP PMID:9002300; IEA from GAD PMID:15118671
- VHL: IEP PMID:31321740
- AHSG (alpha 2-HS glycoprotein): IEP PMID:19228823; ISO PMID:17011519 | susceptibility, ISO PMID:17011519
- CACNA1A: IAGP from ClinVar PMID:11439943; IAGP from ClinVar PMID:18940563; IAGP from ClinVar PMID:25741868
- GARS1: IAGP from ClinVar PMID:28492532
- FLCN: IAGP from ClinVar PMID:15852235
- DNMT1 (DNA methyltransferase 1): IAGP from ClinVar PMID:28492532
- SLC6A6: IAGP from ClinVar PMID:25741868
- PCSK1: EXP from CTD PMID:18604207; IAGP from ClinVar; IAGP from ClinVar PMID:25741868; 3 more
- FGF8: IAGP from ClinVar PMID:25741868
- TNF: EXP from CTD PMID:11328671; IEP PMID:28843383 | treatment, ISO PMID:24146106
- ATP1A2: susceptibility, ISO PMID:16286513
- FABP3: IEP PMID:17515913
- B2M: IEP PMID:15517379
- NAV3: IAGP from ClinVar PMID:25741868
- APOA4: IEA from GAD PMID:15118671
- MTOR: ISO PMID:25807795
- MT-TL1: IAGP from ClinVar PMID:10799437
- MIR23A: IEP PMID:31321740
- CYP11B2: IAGP from ClinVar PMID:10965212
- FANCA: ISO PMID:22482891
- IL10: IEP PMID:28843383; ISO PMID:18787467
- BRCA2 (BRCA2 DNA repair associated): IAGP from ClinVar PMID:10882858; IAGP from ClinVar PMID:25741868
- CD36: ISO PMID:20435456; ISO PMID:22615812; ISO PMID:23743348; 1 more
- MT-ND1: IAGP PMID:16060290
- SLC25A13: IAGP from ClinVar PMID:11153906
- MRC1: EXP from CTD PMID:29035695
- STXBP1 (syntaxin binding protein 1): IAGP from ClinVar PMID:20887364; IAGP from ClinVar PMID:23858467
- CYP26B1: EXP from CTD PMID:20882379
- SCNN1G: ISO PMID:18305093
- PMCH: EXP from CTD PMID:12355323; ISO PMID:12453827; ISO PMID:15363890
- MYH10: IAGP from ClinVar PMID:25741868
- NPPB: IDA PMID:21959345; ISO PMID:24009719 | treatment, ISO PMID:33310031
- TSC1: ISO PMID:25807795
- ALOX12: ISO PMID:18780776; ISO PMID:20978234
- NR0B2: EXP from CTD; IAGP from OMIM; IAGP PMID:11136233
- MTO1 (mitochondrial tRNA translation optimization 1): IAGP from ClinVar PMID:22608499
- GCG: EXP from CTD PMID:20065960
- FTL: EXP from CTD PMID:20882379
- PUF60: IAGP from ClinVar PMID:25741868
- MIR155: IEP PMID:29479888; ISO PMID:27856635; ISO PMID:28970282
- NMB: IAGP PMID:11194934 | susceptibility, IAGP PMID:15585758
- MYO7A (myosin VIIA): IAGP from ClinVar PMID:16470552
- PON2: ISO PMID:21365757
- TBXA2R: ISO PMID:12409963
- GIP: IDA PMID:3546047; IEP PMID:19375579; ISO PMID:18063845
- SOD1: EXP from CTD PMID:24042701
- HP: IEP PMID:15181041; ISO PMID:11807829; ISO PMID:17161237 | treatment, ISO PMID:19917068
- ATP5MC2 (ATP synthase membrane subunit c locus 2): ISO PMID:26709097
- PRL: IEP PMID:8388614
- PDE9A: treatment, ISO PMID:34618683
- MPO: IAGP from ClinVar PMID:15108282
- TOGARAM1: IAGP from ClinVar PMID:32453716
- ELOVL6: ISO PMID:31988048
- ACP1 (acid phosphatase 1): IAGP PMID:9198310 | severity, IAGP PMID:2373509
- PSMG2: IAGP from ClinVar PMID:28492532
- F7 (coagulation factor VII): IDA PMID:14513073; IDA PMID:9258277; IEP PMID:16739871; 1 more
- FBN1: IAGP from ClinVar PMID:17576681
- GAPDH: treatment, ISO PMID:27987997
- HCRT: EXP from CTD PMID:27071101; IEP PMID:15970339; IEP PMID:16135994; 1 more
- NR3C2: treatment, ISO PMID:30298849
- SLC6A1 (solute carrier family 6 member 1): IAGP from ClinVar PMID:28492532; ISO PMID:11191352
- UQCRC2: EXP from CTD PMID:20882379
- APLN: ISO PMID:17594060
- CDK4: susceptibility, IAGP PMID:19634152
- NARS2: IAGP from ClinVar PMID:25807530
- EGFR (epidermal growth factor receptor): ISO PMID:3624263
- KSR2 (kinase suppressor of ras 2): IAGP from ClinVar PMID:24209692
- ABCA4: IAGP from ClinVar PMID:10413692
- ADGRG1: IAGP from ClinVar PMID:18414213
- NR1I3: EXP from CTD PMID:20869355
- IQSEC2: IAGP from ClinVar; IAGP from ClinVar PMID:21686261
- ANOS1: IAGP from ClinVar PMID:25741868
- DGAT1: ISO PMID:10802663 | treatment, ISO PMID:18183944
- CHRNB2: IAGP from ClinVar PMID:26467025
- CS: EXP from CTD PMID:20882379
- INPP5E: EXP from CTD PMID:19668215; ISO PMID:23349329 | treatment, ISO PMID:23349329
- SETD5: IAGP from ClinVar PMID:28492532
- CD163: EXP from CTD PMID:29035695
- BCL2: ISO PMID:18202171
- KIT: IAGP from ClinVar PMID:25741868
- DCN: ISO PMID:17244723
- MIR107 (microRNA 107): ISO PMID:21120623
- FAT1: IAGP from ClinVar PMID:28492532
- CUBN: IAGP from ClinVar PMID:25741868
- GHRL: EXP from CTD; IAGP PMID:23900445 | susceptibility, IAGP from OMIM
- CANX: IEP PMID:18567819
- SZT2: IAGP from ClinVar PMID:25741868
- NR1H3: IAGP PMID:17108812 | disease progression, ISO PMID:25612518
- PRKAR2B: EXP from CTD PMID:20975297
- NOS1: ISO PMID:16316351
- GSTA4: ISO PMID:20150287
- ZBTB20: IAGP from ClinVar PMID:25741868
- NMU (neuromedin U): ISO PMID:15448684; ISO PMID:17706946 | susceptibility, IAGP PMID:16984985
- AQP7: EXP from CTD PMID:16325777
- CES1: EXP from CTD PMID:20975297
- G6PD (glucose-6-phosphate dehydrogenase): ISO PMID:15923630; ISO PMID:19230846
- TFRC: EXP from CTD PMID:17062801
- HMGA2: ISO PMID:10742101
- DNAH11: IAGP from ClinVar PMID:25741868
- MBL2: IAGP PMID:16955210
- AZGP1: IEP PMID:29755407; ISO PMID:19934249; ISO PMID:21136593
- NR1I2: EXP from CTD PMID:20869355
- SUCLA2: EXP from CTD PMID:20882379
- AC104123.1: IAGP from ClinVar; IAGP from ClinVar PMID:25741868
- CREBBP: IAGP from ClinVar PMID:25741868
- MT-CO1: IAGP from ClinVar PMID:15647368
- ZEB2: IAGP from ClinVar PMID:25741868
- BICD2: IAGP from ClinVar PMID:25741868
- TMEM18: EXP from CTD PMID:19079261; ISO PMID:21779089 | susceptibility, IAGP PMID:20380707; IAGP PMID:21952719; IAGP PMID:28957450
- LIPC: IEP PMID:12843191; ISO PMID:11544558
- RETN: IAGP PMID:17598818; IEP PMID:22816026; ISO PMID:11201732
- GNB1: IAGP from ClinVar PMID:25741868; IAGP from ClinVar PMID:28087732
- POC1A: IAGP from ClinVar PMID:25741868
- PHIP: IAGP from ClinVar; IAGP from ClinVar PMID:16199547; IAGP from ClinVar PMID:25741868
- GABRA6: ISO PMID:12080446
- SNAPC4: IAGP from ClinVar PMID:36965478
- HTR1B: ISO PMID:10564740
- MIF (macrophage migration inhibitory factor): IAGP PMID:16247506; IEP PMID:15472203
- APOC1: IMP PMID:11723061
- MIR130A (microRNA 130a): EXP from CTD PMID:28242765
- PKLR (pyruvate kinase L/R): ISO PMID:12958186
- ACOX1: treatment, ISO PMID:30298849
- PARP1: EXP from CTD PMID:20561897
- HMOX1: EXP from CTD PMID:18334666
- ACE: ISO PMID:19361967
- RHAG: IAGP from ClinVar PMID:10467273
- FGD1: IAGP from ClinVar PMID:25741868
- SH3BP2: IAGP from ClinVar PMID:28492532
- RELN: IAGP from ClinVar PMID:25741868
- ZMYND11: IAGP from ClinVar PMID:25741868
- ALDH6A1: EXP from CTD PMID:20882379
- APOD: IAGP PMID:7913935
- MRTFA: IAGP from ClinVar PMID:28492532
- STAT4 (signal transducer and activator of transcription 4): treatment, ISO PMID:20978234
- SH2B1: EXP from CTD PMID:19079261; IAGP from ClinVar PMID:23160192; IAGP from ClinVar PMID:25741868
- RHOA: ISO PMID:16267124
- HOXB5: EXP from CTD PMID:22484627
- MYT1L: IAGP from ClinVar; IAGP from ClinVar PMID:25741868
- SLC22A2 (solute carrier family 22 member 2): EXP from CTD PMID:27401566
- PIK3R2: IAGP from ClinVar PMID:28492532
- TLR4: ISO PMID:19144836 | susceptibility, ISO PMID:17053832
- SHANK3: IAGP from ClinVar; IAGP from ClinVar PMID:25188300; IAGP from ClinVar PMID:25741868
- DDX3X (DEAD-box helicase 3 X-linked): IAGP from ClinVar PMID:25741868
- CST3: IEP PMID:18374694; ISO PMID:18946178
- NOS3: ISO PMID:17623751 | treatment, ISO PMID:29180887
- MIR23B: IEP PMID:31321740
- YWHAE: IAGP from ClinVar PMID:25741868
- IL7: EXP from CTD PMID:20376352
- AGRP: EXP from CTD; IAGP from OMIM; IAGP PMID:11554767; 5 more
- AGTR2: ISO PMID:15793237
- IRS1: EXP from CTD PMID:23954404; ISO PMID:22982470
- C3: treatment, ISO PMID:23118029
- KDM4B: IAGP from ClinVar PMID:33232677
- IL1RN: IEP PMID:12716739; ISO PMID:12975454
- MAN1B1: IAGP from ClinVar PMID:24566669
- SIRT3: EXP from CTD PMID:23956348; ISO PMID:21901160
- INPPL1: IAGP PMID:15220217
- SDC3: EXP from CTD; IAGP from ClinVar; IAGP from OMIM
- KIF4A: IAGP from ClinVar PMID:25741868
- PTGS2: EXP from CTD PMID:21156398; ISO PMID:21978752
- ATP5F1B: treatment, ISO PMID:26880535
- AHI1 (Abelson helper integration site 1): IEP PMID:20045148
- ANG: ISO PMID:22748184
- HIF1A: IEP PMID:31321740
- CFD: IEP PMID:14564690; ISO PMID:2197880
- GNB3: EXP from CTD PMID:15961981
- TSC2: IAGP from ClinVar PMID:18792920; IAGP from ClinVar PMID:25741868
- ACLY: EXP from CTD PMID:20882379
- CDO1: ISO PMID:16627576
- GPR17: EXP from CTD PMID:34144038
- SLC39A13: IAGP from ClinVar PMID:28492532
- PSMB9: IAGP from ClinVar PMID:25741868
- UCP2: EXP from CTD PMID:11381268; IAGP PMID:17870627 | susceptibility, IAGP PMID:11381268
- HTR2C: EXP from CTD PMID:17702092 | susceptibility, IAGP PMID:15048662; IAGP PMID:17016522
- HDAC4: IEP PMID:24086512
- TRPV1: EXP from CTD PMID:17347480
- FGGY: EXP from CTD PMID:29220483
- GLRX: ISO PMID:23404913
- PRLH (prolactin releasing hormone): ISO PMID:15854142; ISS from MouseDO
- SERPINF1: IDA PMID:17491674; ISO PMID:24424059
- ACADM: EXP from CTD PMID:20882379; IAGP from ClinVar PMID:11346377
- CYCS (cytochrome c, somatic): EXP from CTD PMID:16317704
- FADD: ISO PMID:18202171
- SAT1: EXP from CTD PMID:20882379
- HMGCS1: ISO PMID:1685984
- SLC27A1: ISO PMID:15281014 | susceptibility, ISO PMID:16611988
- BTD: IAGP from ClinVar PMID:10206677
- CD68: EXP from CTD PMID:29035695
- IFT74: IAGP from ClinVar PMID:25741868
- ABCB11: ISO PMID:21726512
- SPARC (secreted protein acidic and cysteine rich): ISO PMID:11294850
- KCTD15: EXP from CTD PMID:19079261
- ATM: IAGP from ClinVar PMID:17344846
- IL15: IEP PMID:18697873
- GH1: EXP from CTD PMID:8923850
- ATRN: ISO PMID:10086355
- SOCS1: ISO PMID:11027633
- GLUL: EXP from CTD PMID:20882379; ISO PMID:15481771
- FOXO3: EXP from CTD PMID:23954404; ISO PMID:16467659
- GFPT1: EXP from CTD PMID:20882379; IDA PMID:11118009
- POLD1 (DNA polymerase delta 1, catalytic subunit): IAGP from ClinVar PMID:28492532
- ECH1: treatment, ISO PMID:31961704
- MRTFB: IAGP from ClinVar PMID:37013900
- NOD2: IAGP from ClinVar PMID:11385576
- MED13: IAGP from ClinVar PMID:25741868
- SQLE: ISO PMID:15556298
- PACS1: EXP from CTD PMID:23563609; IAGP from ClinVar PMID:28492532
- DMD: IAGP from ClinVar PMID:28492532
- TBC1D1: EXP from CTD PMID:16893906
- CLCN6: IAGP from ClinVar PMID:25741868
- SFTPA1: ISO PMID:15136884
- GPT2: ISO PMID:25865565
- MIR21 (microRNA 21): EXP from CTD PMID:23954404
- DUSP1: susceptibility, ISO PMID:16814733
- DNAJC27: IAGP PMID:34207686
- TF: EXP from CTD PMID:20882379; ISO PMID:16267817
- NEUROD1: IEP PMID:15979049
- FGG: ISO PMID:22134356
- ADRB3 (adrenoceptor beta 3): EXP from CTD; IAGP from ClinVar PMID:25741868; IAGP PMID:9126344; 2 more | susceptibility, IAGP from OMIM
- NOS2: IEP PMID:18098375; ISO PMID:21896669
- PGF: IEP PMID:16769024; IEP PMID:26861455; ISO PMID:16020476
- RBP4: ISO PMID:18401839 | ameliorates, ISO PMID:21585349 | disease progression, IEP PMID:17292720
- KCNB2: IAGP from ClinVar PMID:25741868
- NCF2: ISO PMID:17515452
- NUSAP1: IAGP from ClinVar PMID:25741868
- FOXA2: ISO PMID:12865419
- CYB5A: EXP from CTD PMID:20882379
- RPS6KB1 (ribosomal protein S6 kinase B1): ISO PMID:15604215
- WDR45: IAGP from ClinVar PMID:23176820
- MC3R: IAGP from ClinVar; IAGP PMID:11889220; IAGP from ClinVar PMID:19091795; 3 more | susceptibility, IAGP PMID:16123355
- CTSC: ISO PMID:3705543
- OGG1: EXP from CTD PMID:29709520
- DICER1: IAGP from ClinVar PMID:25741868
- MYOG: ISO PMID:18508911
- CLCN7: IAGP from ClinVar PMID:25741868
- XIAP: IAGP from ClinVar PMID:19398375
- CTF1: EXP from CTD PMID:21803294
- SPEN: IAGP from ClinVar PMID:25741868
- PNPLA3: IAGP from ClinVar; ISO PMID:11431482
- REN: IEP PMID:22648117
- BBS4: ISS from MouseDO | onset, IAGP PMID:17003356
- OXCT1: ISO PMID:19219059
- UCP1: EXP from CTD PMID:15592485
- JUND: ISO PMID:30629164
- EMC1: IAGP from ClinVar PMID:26572623
- PLEC (plectin): IAGP from ClinVar PMID:25741868
- ADORA1: IEP PMID:16507638
- PPM1D: IAGP from ClinVar PMID:25741868
- IL6R (interleukin 6 receptor): IAGP PMID:17984249; IEP PMID:17434052 | susceptibility, IAGP PMID:12917504; IAGP PMID:16817825
- CRHBP: ISO PMID:10600923
- MYC (MYC proto-oncogene, bHLH transcription factor): ISO PMID:22421529
- KCNA2: IAGP from ClinVar; IAGP from ClinVar PMID:28492532
- GNAS: EXP from CTD PMID:17062894; IAGP from ClinVar PMID:10980525; IAGP from ClinVar PMID:11784876; 2 more
- PRMT7: IAGP from ClinVar; IAGP from ClinVar PMID:25741868
- BDKRB1: ISO PMID:17184856
- ABCA1: disease progression, ISO PMID:25612518 | susceptibility, IAGP PMID:17287470
- ADH1B: EXP from CTD PMID:20882379
- PRG2 (proteoglycan 2, pro eosinophil major basic protein): HEP PMID:28125591
- ITGAM: EXP from CTD PMID:29035695; IEP PMID:21446916
- EP300: EXP from CTD PMID:26441656
- ADM: IEP PMID:16793965
- EDN1 (endothelin 1): IAGP PMID:17444275
- NPY1R: EXP from CTD PMID:20975297; ISO PMID:17447163; ISS from MouseDO | susceptibility, ISO PMID:9861026
- NALCN: IAGP from ClinVar PMID:25741868
- MBL1P: ISO PMID:16955210
- ECEL1: IAGP from ClinVar PMID:24782201
- SLC2A1: treatment, IDA PMID:24842895
- CRHR1: IAGP PMID:14724656
- MIR34A: EXP from CTD PMID:23834033
- ZNF169: EXP from CTD PMID:29273807
- CAV1: ISO PMID:22492718
- AKAP1: EXP from CTD PMID:20975297
- ADIPOR1: IEP PMID:17391161; ISO PMID:16483885
- AFF4: EXP from CTD PMID:25730767; IAGP from ClinVar PMID:25730767
- RAPGEF3: EXP from CTD PMID:29273807
- ATP5F1D: treatment, ISO PMID:27874268
- POLG: IAGP from ClinVar PMID:11555352; IAGP from ClinVar PMID:12210792
- NPY: ISO PMID:17447163
- PTPN1: EXP from CTD PMID:10744717
- SERPINE1: EXP from CTD PMID:23819014
- TFAM: IEP PMID:21862610 | treatment, ISO PMID:33310031
- FSCN2: IAGP from ClinVar PMID:28492532
- ENTPD6: EXP from CTD PMID:29273807
- NPPA (natriuretic peptide A): IEP PMID:23566312
- CCL7: IEP PMID:18492752
- MIR130B: EXP from CTD PMID:28242765
- MT-TV: IAGP from ClinVar PMID:31965079
- DNM1L: IAGP from ClinVar PMID:26825290
- MIR125A: ISO PMID:31988048
- CDKN2A (cyclin dependent kinase inhibitor 2A): ISO PMID:22194422
- ADAMTS2: IAGP from ClinVar PMID:28492532
- CMIP: IAGP from ClinVar PMID:25741868
- CASP1: EXP from CTD PMID:22325453
- PRKG1: ISO PMID:23454089
- LEPR: EXP from CTD PMID:17065336; IAGP from ClinVar; IAGP from ClinVar PMID:25741868; 16 more | disease progression, ISO PMID:27465994 | susceptibility, IAGP PMID:18204169 | treatment, ISO PMID:16284652
- ADA: IEP PMID:16501670
- BAMBI: ISO PMID:22187378
- EFNB1: EXP from CTD PMID:24098442
- NEXMIF: IAGP from ClinVar PMID:25741868; IAGP from ClinVar PMID:28492532
- NUDC: IAGP from ClinVar PMID:28492532
- HADH: EXP from CTD PMID:20882379; ISO PMID:16088331
- MAPT: ISO PMID:25257559
- APOA1: IEP PMID:12725089; ISO PMID:9933608
- BCL11B (BCL11 transcription factor B): IAGP from ClinVar PMID:25741868
- MTCH2: EXP from CTD PMID:19079261
- SPG11: IAGP from ClinVar PMID:19194956; IAGP from ClinVar PMID:25741868; IAGP from ClinVar PMID:26467025
- RB1: IEP PMID:23315497
- AGER: IEP PMID:22761461; ISO PMID:23046363
- RARRES2 (retinoic acid receptor responder 2): ISO PMID:30873215; ISO PMID:31284705
- STAT3: IAGP PMID:23900445; ISO PMID:23397595
